Gene list: NEK10 IDG kinase ARCHS4 coexpression
Species: Homo sapiens
Database: Enrichr library ARCHS4 IDG Coexp
Set type: genes whose expression correlates most with the named gene across public RNA-seq samples
Resource: http://amp.pharm.mssm.edu/archs4

Genes (299):
VWA3B, CCDC78, VWA3A, C6orf118, ABHD2, LRP2, SLC25A24P1, DNAAF1, LRRC46, SPEF1, CFAP276, SPATA18, ST6GALNAC2, GOLGA2P5, CYP2B7P, GPR162, SAXO4, GSTA2, KIF19, RP11-467J12.4, RSPH1, OMG, TMEM232, CHST9, CR392000.1,
DRC7, DRC11, CFAP46, TEKT1, SCGB1A1, MROH9, RSPH4A, CABCOCO1, PPIL6, CIMAP1B, C11orf16, WFDC2, SERPINB11, FAM187A, TTLL10, ANKMY1, TSPAN1, IL5RA, CAPN9, BPIFB1, SLC4A7, FYB2, CRACDL, PLEKHG7, SNTN,
CFAP73, ODF2L, CFAP126, TSNAXIP1, CFAP77, TBC1D8, SPAG17, DNAJB13, TUBA4B, TEX26, DNAAF11, CXCL17, CCDC33, CFAP221, LRRC10B, AGBL2, TTC21A, DNAAF8, DCDC2B, CIMIP2B, TMEM190, TACC2, RSPH10B, C11orf97, DNAH10,
CCDC187, AMY1C, DZIP1L, ANKRD66, AFF3, MORN5, POTEKP, MUC4, IFT172, MUC20, ROPN1L, CFAP263, ARMC3, TSPAN19, NWD1, MAP3K19, CDHR3, RAB36, MAPK15, DRC10, CAPS2, DRC3, CFAP157, EFHB, UBXN10,
CFAP44, ZNF440, DNAI3, MUC5AC, C22orf15, PRDX5, CCDC162P, TOGARAM2, PRR29, FOXJ1, NPHP1, PLEKHS1, DMD, PIERCE1, FAM216B, CMYA5, TEX9, CCDC60, MS4A8, ADH7, DRC2, DLEC1, STOML3, SRD5A2, ECRG4,
ALOX15, ATP2C2, DYNLRB2, CROCC2, CCDC40, CFAP141, CROCC, DNAH12, IQCE, ODAD2, RGS22, PDE4DIP, ODAD1, NHLRC4, PTPRT, DENND6B, CYP4B1, FRMPD2, FHAD1, RABL2A, CCDC190, C2orf81, CCDC180, DNAH11, IFT140,
PGR, ABCA13, CLXN, SCGB3A1, PACRG, ZBBX, DUOX1, DNAI4, ALDH3A1, MRTFB, CFAP144, DNAAF3, KIAA2012, ZDHHC1, FANK1, WFDC6, MUC15, CELSR1, DNAI1, EFCAB6, C7orf57, CFAP206, SLC44A4, CFAP65, TMEM231,
DNAH9, GLRA3, DNAJA4, ZMYND10, IFT54, KATNIP, CACNG6, HOATZ, LRRC74B, SPMIP6, TTLL9, CFAP184, ZBTB7C, CD164L2, MDH1B, RIBC1, CCDC17, PRR15, SPAG6, NSUN7, NME5, WDR38, HYDIN, DTHD1, TRPV4,
RABL2B, CAPS, CIBAR2, CIMIP1, RP1, CDS1, LDLRAD1, CFAP53, SLC22A4, CFAP45, SPATA17, MARCHF10, CFAP52, DHRS9, AC026348.1, LRRC23, CC2D2A, DNAH2, AK7, ALDH3B1, CFAP70, RSPH10B2, DNAH7, ERICH3, CNGA4,
AGR3, CFAP100, ENKUR, FAM81B, DNAI7, TMC4, ERN2, CLMN, CIMAP3, CAPSL, CFAP61, ADGB, TCN1, CCDC146, LRRC56, SPAG8, SPAG1, LRRC71, APOBEC4, CFAP43, DNALI1, TTC29, ECT2L, MSMB, CCDC170,
RRAD, SPEF2, STK33, CCDC89, DNAH6, TPPP3, IGSF1, CHST6, DNAH1, ODAD4, DNAI2, GAS2L2, CFAP300, CLIC6, SLPI, DNAH5, BPIFA1, DYDC2, EFCAB12, SAXO2, BBOF1, CATSPERD, ODAD3, WNT9A, COX7BP1,
CDHR4, CYP2F1, LRRC18, EFHC1, CFAP69, TEKT4, AQP5, LRTOMT, CFAP57, CCDC39, LRRC43, DRC9, CFAP90, DRC1, CETN2, SPATS1, SPA17, LOC102723475, DNAH3, C1orf87, TCTN1, NEK11, ANKUB1, CFAP91
